# carbon monoxide binding

Organism: Sus scrofa
Source: Gene Ontology annotations
Aspect: molecular function
Evidence codes: IEA electronic annotation

Binding to carbon monoxide (CO).

Genes annotated directly (1):
- CBS (cystathionine beta-synthase): enables, IEA

Identifier: GO:0070025
Synonyms: CO binding
Parent terms: is a small molecule binding
